Organism: Homo sapiens
Source: miEAA, miRPathDB GO Molecular function mature

microRNAs (2):
hsa-miR-155-5p hsa-miR-3928-3p

microRNA set: oxidoreductase activity acting on the aldehyde or oxo group of donors NAD or NADP as acceptor
